Gene set: GATA1 G1E-ER4 mm9 (part 2 of 2)
Species: Mus musculus
Database: Enrichr library ENCODE TF ChIP-seq 2015
Set type: target genes near binding peaks of a transcription factor in ChIP experiments
Resource: http://genome.ucsc.edu/ENCODE/downloads.html

Genes, continued:
Mims1 Mims2 Mindy1 Mipol1 Mir101b Mir101c Mir1192 Mir132 Mir141 Mir142 Mir144 Mir1892 Mir1894 Mir1900 Mir1904 Mir1905 Mir1931 Mir1933 Mir1934 Mir1955 Mir1956 Mir199a-1 Mir199a-2 Mir200c Mir207
Mir212 Mir21a Mir223hg Mir3064 Mir3069 Mir3076 Mir3094 MIR3096 Mir3100 Mir3103 Mir3107 Mir339 Mir3471-1 Mir451a Mir467f Mir486 Mir5113 Mir5114 Mir5121 Mir5122 Mir5123 Mir5135 Mir5136 Mir707 Mir9-2
Mir9-2hg Mir99b Mis12 Mitd1 Mki67 Mkln1 Mkln1os Mlec Mlh1 Mllt11 Mllt3 Mlst8 Mmab Mmd Mmp14 Mmp27 Mns1 Moap1 Mob1a Mob3c Mob4 Mocs1 Mgat1 Mok Mon1b
Mon2 Morn1 Morn2 Mospd1 Mospd3 Mpdu1 Mphosph6 Mphosph8 Mpi Mplkip Mpnd Mpp2 Mppe1 Mpz Mpzl2 Mpzl3 Mri1 Mroh1 Mrpl11 Mrpl14 Mrpl15 Mrpl17 Mrpl2 Mrpl22 Mrpl24
Mrpl30 Mrpl33 Mrpl34 Mrpl36 Mrpl41 Mrpl43 Mrpl47 Mrpl51 Mrpl52 Mrpl53 Mrps12 Mrps14 Mrps17 Mrps18b Mrps18c Mrps22 Mrps23 Mrps25 Mrps27 Mrps31 Mrps28 Mrps5 Mrps9 Ms4a2 Msh3
Msh5 Msh6 Msi2 Msl1 Msmo1 Msrb1 Mst1 Msto1 Mt1 Mta3 Mtch1 Mtch2 Mterf3 Mtf1 Mtf2 Mtfr1 Mtfr1l Mtfr2 Mthfd2 Mthfs Mtmr10 Mtmr12 Mto1 Mtrf1 Mtss1
Mttp Muc13 Mug7-ps Mus81 Mutyh Mvb12a Mvb12b Mvd Mvk Mybl1 Mybl2 Mybpc3 Mycbp Mycbp2 Myl12a Myl3 Mylk3 Mynn Myo1g Mypop Mzt1 N4bp2l1 N4bp2l2 Naa15 Naa38
Naa60 Naaladl1 Nacad Nacc1 Nadk2 Naga Nagk Naglu Naif1 Nanp Nap1l4 Napa Nasp Nat8f1 Natd1 Nbas Nbeal2 Nbn Ncapd2 Ncaph2 Ncbp3 Ncdn Nckap1 Ncln Ncoa4
Ndc80 Ndel1 Ndfip1 Ndrg3 Ndst2 Ndufa1 Ndufa3 Ndufa6 Ndufa7 Ndufa9 Ndufab1 Ndufb10 Ndufb3 Ndufb4 Ndufb5 Ndufb9 Ndufc1 Ndufc2 Ndufs1 Ndufs2 Ndufs3 Ndufs5 Neat1 Necap2 Nedd1
Nedd4 Neil1 Nek1 Nek7 Nek8 Nek9 Nelfa Nemp1 Neu3 Neurl1b Neurl3 Nfatc2ip Nfe2 Nfe2l1 Nfe2l2 Nfkb1 Nfkbil1 Nfs1 Nfya Ngrn Nhej1 Nherf4 Nhlrc4 Nicn1 Ninj1
Ninl Nip7 Nipa1 Nipsnap2 Nisch Nkapl Nkiras2 Nktr Nlk Nlrp6 Nmb Nmd3 Nme4 Nmrk2 Nmt1 Noc3l Noct Myc Nomo1 Nono Nop10 Nop53 Nop58 Nop9 Nova1
Npc2 Npepl1 Npl Npm1 Nprl3 Nqo1 Nqo2 Nr1d2 Nr1h2 Nr3c1 Nr4a2 Tec Nrap Nrgn Nrip3 Nrm Nrros Nsdhl Nsmaf Nsmce1 Nsmce3 Nsmce4a Nsun3 Nt5c Nt5c3
Nt5dc1 Nt5dc3 Ntmt1 Ntn3 Nub1 Nucb1 Nucks1 Nucleolin Nudt15 Nudt17 Nudt18 Nudt19 Nudt2 Nudt22 Nudt4 Nudt9 Numbl Nup107 Nup35 Nup62 Nup85 Nup88 Nupr1 Nutf2 Nutf2-ps1
Nxpe2 Nxpe3 Nxpe4 Nxpe5 Nxt1 Oaf Oard1 Oasl1 Oasl2 Oaz1 Oaz1-ps Obi1 Odad3 Ogfod2 Optn Or10ak16 Or10h5 Or10j2 Or10j3b Or10p21 Or10p22 Or13c7c Or1j13 Or2m12 Or2t47
Or2y11 Or2y6 Or4e2 Or5ac19 Or5ac20 Or5ac25 Or5ae1 Or5m3b Or6a2 Or6c2b Or6k2 Or6z5 Or8b3b Orai3 Orc2 Orc5 Orc6 ORF61 Ormdl3 Osbpl11 Osbpl8 Oscar Oscp1 Osgep Osm
Ostc Ostm1 Otud5 Otud6b Oxld1 P2rx1 P2rx3 P2rx4 P2rx7 P2ry14 P3r3urf P4hb P4htm Pabir1 Pabpc1 Pacrg Padi4 Pafah1b2 Pafah1b3 Paip2 Pak4 Pak6 Palb2 Pank2 Pank3
Pank4 Papss1 Paqr6 Paqr7 Parail Pard6b Parl Parn Parp1 Parp16 Pars2 Particl Patl1 Pawr Paxbp1 Pbrm1 Pcbp1 Pcbp2 Pcdh7 Pcgf1 Pcif1 Pcmt1 Pcnp Pcyox1 Pcyox1l
Pcyt1b Pcyt2 Pdap1 Pdcd2l Pdcd4 Pdcd5 Pdcd7 Pde4a Pde6a Pde6d Pde6h Pde7a Pdhb Pdia2 Pdia3 Pdk1 Pdp1 Pdp2 Pdpk1 Pdss1 Pdxk-ps Pdzd11 Pdzd8 Pecr Pef1
Peg3 Pelo Pepf Pes1 Pet117 Pex11a Pex11b Pex19 Pex3 Pex5 Pf4 Pfdn1 Pfkfb2 Pfkfb4 Pfkl Pfkm Pfkp Pgam1 Pgam2 Pggt1b Pgk1 Pgls Pgm2 Pgm2l1 Pgs1
Phaf1 Pheta2 Phf10 Phf13 Phf20 Phf5a Phf7 Phospho1 Phospho2 Phyhd1 Phykpl Pi16 Pi4k2a Pi4k2b Pi4ka Pias3 Picalm Pign Pigp Pigq Pigv Pigyl Pih1d1 Pik3cb Pik3r1
Pik3r2 Pik3r6 Pikfyve Pim1 Pink1 Pinlyp Pinx1 Pip4k2c Pip5k1a Pip5k1b Pip5k1c Pithd1 Pitpna Pitpnc1 Pitrm1 Piwil4 Pja2 Pkd1l2 Pkd1l3 Pkd2l2 Pkhd1l1 Pkig Pklr Pkm Pkn2
Pknox1 Pla2g15 Pla2g1b Plag1 Plagl2 Platr4 Plekha2 Plekha4 Plekha6 Plekhg2 Plekhg3 Plekhg5 Plekhj1 Plekhm1 Plekhm3 Plekho2 Plet1 Plgrkt Plin3 Plk4 Plpp5 Plpp7 Plscr2 Plxdc1 Plxnc1
Pml Pmm1 Pmm2 Pms2 Pmvk Pnn Pno1 Pnpla7 Pnpo Poc5 Pofut1 Poglut1 Pogz Pola2 Pold1 Pole Polg Polh Poli Poln Polq Polr1a Polr1c Polr1f Polr2c
Polr2e Polr2i Polr3b Polr3e Polr3g Polr3h Polr3k Pom121 Pomk Pomt2 Pop4 Pop7 Pot1a Pot1b Pou4f1 Ppan Ppbp Ppcdc Ppcs Ppfia4 Ppid Ppil4 Ppip5k2 Ppm1a Ppm1g
Ppm1l Ppp1ca Ppp1cb Ppp1r10 Ppp1r12c Ppp1r13b Ppp1r14a Ppp1r14b Ppp1r15a Ppp1r15b Ppp1r37 Ppp1r3f Ppp1r8 Ppp2ca Ppp2r1a Ppp2r1b Ppp2r2d Ppp3cb Ppp4c Ppp4r1l-ps Ppp4r3a Ppp6c Ppp6r1 Ppp6r2 Pqbp1
Pradc1 Pram1 Prc1 Prcc Prcp Prdm10 Prdm11 Prdm4 Prdx1 Prdx2 Prdx3 Prdx6 Prelid1 Prelid2 Prelid3b Prep Prkaa1 Prkab1 Prkag1 Prkar1a Prkcsh Prkg1 Prkn Prmt5 Procr
Proser1 Prpf31 Prpf4 Prpf40b Prpf4b Prpf6 Prps1l3 Prpsap2 Prr13 Prr14 Prr14l Prr15l Prrc1 Prrc2a Prrc2b Prss28 Prtg Prune1 Psat1 Psd Psd3 Psen2 Psg16 Pskh1 Psma6
Psmb10 Psmb2 Psmc2 Psmc4 Psmc5 Psmc6 Psmd3 Psmd4 Psmd8 Psmd9 Psme3 Psmf1 Psmg2 Pspc1 Psrc1 Pstk Ptcd2 Ptcd3 Ptdss1 Ptdss2 Pter Ptgdr2 Ptger4 Ptgir Ptgr2
Pth2 Ptk6 Ptma Ptov1 Ptp4a2 Ptpa Ptpn12 Ptpn2 Ptpn7 Ptprv Ptrhd1 Pttg1 Pttg1ip Pum1 Pus1 Pus7l Pusl1 Pwp2 Pwwp3a Pxmp2 Pxmp4 Pycard Pycr2 Qpctl Qser1
Qtrt2 R3hcc1l R3hdm1 R3hdm4 RAB1 Rab10os Rab11a Rab11fip3 Rab11fip4os1 Rab13 Rab14 Rab18 Rab21 Rab22a Rab24 Rab26 Rab26os Rab2b Rab30 Rab35 Rab3gap2 Rab40c Rab4a Rab4b Rab5a
Rab5b Rab5c Rab5if Rab7b Rab8b Rabac1 Rabep1 Rabep2 Rabgap1l Rabgef1 Rabggtb Rac2 Rack1 Rad1 Rad17 Rad18 Rad21 Rad23a Rad50 Rad51b Rad52 Rad54b Rag1 Rag2 Rai1
Rala Ralb Raly Ramac Ranbp10 Ranbp6 Ranbp9 Rap1a Rapgef6 Rars1 Rasal1 Rasgrp2 Rasgrp4 Rasl11a Rassf1 Rassf7 Raver1 Rb1cc1 Rbbp4 Rbbp6 Rbbp7 Rbm12b1 Rbm12b2 Rbm15 Rbm25
Rbm27 Rbm3 Rbm33 Rbm38 Rbm39 Rbm3os Rbm43 Rbm5 Rbm6 Rbmxl1 Rbx1 Rc3h1 Rc3h2 Rcn1 Rcan1 Rcan3 Rcc1l Rcc2 Rchy1 Rcn3 Rcor1 Rcsd1 Rdh10 Rdh11 Rdm1 Rec8
Recql Recql5 Reep3 Reep5 Reep6 Rela Relch Reps2 Rer1 Resf1 Rest Retreg2 Rexo2 Rexo4 Rfc2 Rfesd Rfng Rgs1 Rgs10 Rgs11 Rgs13 Rgs18 Rgs20 Rgs9bp Rhag
Rhd Rheb Rhog Rhot2 Ric1 Ric8b Rint1 Riok3 Riox1 Ripk2 Ripor1 Ripply3 Rln3 Rmc1 Rmdn3 Rmrp Rn4.5s Rn45s Rnase4 Rnase6 Rnaseh2a Rnasek Rnasel Rnf111 Rnf113a1
Rnf121 Rnf123 Rnf128 Rnf139 Rnf144b Rnf145 Rnf149 Rnf166 Rnf167 Rnf170 Rnf181 Rnf186 Rnf187 Rnf19b Rnf20 Rnf224 Snurf Rnf6 Rnf8 Rnft1 Rngtt Rnmt Rnpc3 Rnps1 Rnu11
Ro60 Rogdi Rom1 Romo1 Rp9 Rpain Rpap1 Rpf1 Rpgrip1l Rpia Rpl10 Rpl10a Rpl13a Rpl19 Rpl23a Rpl28 Rpl3 Rpl34 Rpl34-ps1 Rpl35 Rpl37 Rpl37a Rpl38 Rpl39 Rpl3l
Rpl4 Rpl41 Rpl7a Rpl7l1 Rpl8 Rpp25 Rpp38 Rpp40 Rprd1b Rps10 Rps16 Rps17 Rps19 Rps2 Rps20 Rps26 Rps27 Rps27a Rps27rt Rps28 Rps29 Rps4x Rps5 Rps6ka1 Rps6ka5
Rps6kb1 Rps6kb2 Rrad Rraga Rragc Rras Rrbp1 Rreb1 Rrm1 Rrm2 Rrn3 Rrp15 Rrp8 Rrp9 Rrs1 Rsbn1l Rsl1 Rsrc2 Rsrp1 Rtel1 Rtf1 Rtn3 Rtraf Rubcn Rufy1
Runx1 Rybp S100pbp S100z S1pr1 S1pr2 S1pr4 Sack1d Sack1e Sacm1l Samd14 Samd4b Samsn1 Sanbr Sap30 Sap30bp Sapcd1 Sapcd2 Saraf Sars2 Sart1 Sass6 Sbds Sbf1 Sbno2
Scaf1 Scaf4 Scaf8 Scamp2 Scamp4 Scand1 Scarb1 Scarna13 Scarna17 Scarna2 Scd2 Scd3 Scel Scfd1 Scgb1c1 Scnm1 Sco2 Scrib Scrn2 Scrn3 Scrt1 Scyl1 Scyl3 Sdad1 Sdcbp
Sde2 Sdf2l1 Sdhaf1 Sdhaf2 Sdhc Sdhd Sec11c Sec13 Sec14l1 Sec14l2 Sec16a Sec31a Sec61a1 Sec61b Sec61g Secisbp2 Sele Selenbp1 Selenbp2 Selenoi Selenos Selenow Selplg Sema4b Sema6c
Senp1 Senp7 Senp8 Septin1 Septin2 Septin8 Serbp1 Serinc3 Serinc4 Serpinb9 Serpinb9f Serpini1 Set Setd2 Setd5 Setd6 Setdb2 Wbp4 Sf3a1 Sf3a2 Sf3b1 Sap130 Sf3b5 Sfpq Sft2d1
Sfxn3 Sfxn4 Sgf29 Sgk3 Sgms1 Sgms1os1 Sgsh Sh2b1 Sh2b3 Sh3bp1 Sh3bp2 Sh3glb1 Sh3glb2 Sharpin Shc1 Shcbp1 Shcbp1l Shkbp1 Shld1 Shmt1 Shmt2 Shox2 Shq1 Siae Sik3
Sike1 Simc1 Sin3a Sipa1 Sirt2 Sirt6 Siva1 Six5 Skic3 Slain2 Slbp Slc10a7 Slc12a4 Slc12a6 Slc16a10 Slc16a13 Slc17a4 Slc17a5 Rfc1 Slc19a2 Slc1a5 Slc20a2 Slc22a13b Slc22a23 Slc23a3
Slc25a1 Slc25a11 Slc25a12 Slc25a17 Slc25a19 Slc25a21 Slc25a23 Slc25a25 Slc25a28 Slc25a3 Slc25a38 Slc25a4 Slc25a42 Slc25a43 Slc25a44 Slc25a51 Slc26a1 Slc26a11 Slc2a3 Slc30a10 Slc30a2 Slc30a7 Slc30a9 Slc33a1 Slc33a2
Slc34a3 Slc35a1 Slc35b1 Slc35b3 Slc35e2 Slc38a10 Slc38a5 Slc39a8 Slc3a2 Slc40a1 Slc43a3 Slc44a1 Slc44a2 Slc46a3 Slc48a1 Slc4a1 Slc51a Slc52a3 Slc61a1 Slc68a2 Slc6a20b Slc6a9 Slc7a1 Slc7a5 Slc9a1
Slfn10 Slfn14 Slfn2 Slirp Slmap Slx1b Slx4 Slx9 Smad5 Smap1 Smarca4 Smarcc1 Smarcc2 Smarcd2 Smarce1 Smc1a Smc5 Smg5 Smg7 Smim1 Smim11 Smim15 Smim3 Smim5 Smim7
Smim8 Smo Smpd1 Smyd1 Snap23 Snap29 Snca Snhg10 Snhg12 Snhg16 Snhg7 Snhg9 Snora16a Snora28 Snora34 Snora44 Snora61 Snora62 Snora64 Snora70 Snora78 Snord104 Snord11 Snord12 Snord16a
Snord17 Snord19 Snord32a Snord33 Snord34 Snord35a Snord42a Snord42b Snord43 Snord45b Snord45c Snord47 Snord49a Snord49b Snord4a Snord52 Snord57 Snord61 Snord65 Snord69 Snord70 Snord72 Snord83b Snord88a Snord88c
Snord99 Snrnp25 Snrnp40 Snrpd2 Snrpd3 Sntb2 Snupn Snw1 Snx1 Snx19 Snx21 Snx22 Snx27 Snx32 Snx33 Snx9 Soat2 Acat2 Sod1 Sofu1 Sord Sos1 Sos2 Sowaha Sp3os Sp4
Sp7 Spa17 Spaca9 Spag7 Spag9 Spata4 Spata45 Spcs3 Spdya Spg21 Spg7 Sphk1 Spi1 Spin1 Spin4 Spink4 Spire1 Spire2 Spmip11 Spn Spns1 Spon2 Spopl Sprtn Spryd4
Spta1 Sptb Sptbn4 Spty2d1 Srd5a3 Srebf1 Add1 Srebf2 Srek1ip1 Srgap2 Srp54a Srp54b Srp54c Srrm1 Srsf1 Srsf10 Srsf2 Srsf4 Srsf5 Srsf6 Srsf9 Ss18l2 Ssbp3 Ssrp1 Ssu72 Ssx2ip
St3gal2 St3gal4 St3gal5 St7 St7l St8sia4 Stag1 Stam Stamos Star Stard4 Stat3 Stat5b Stau1 Steap3 Stil Stim1 Stip1 Stk11 Stk11ip Stk17b Stk25 Stk40 Stmn1 Stmp1
Stom Stoml2 Strada Stradb Strap Strn Stt3a Stx17 Stx1a Stx2 Stx4a Stx5a Stxbp2 STXBP3A Sucla2 Sugp2 Sult5a1 Sult6b2 Sumf2 Sun2 Suox Supt16 Supt20 Supt4a Supt5
Supv3l1 Surf1 Surf2 Surf6 Susd6 Svbp Swap70 Swt1 Syne3 Syngr1 Synj1 Synj2bp Syvn1 Szrd1 Szt2 Tab1 Tacc1 Tada3 Taf13 Taf1c Taf1d Taf6l Taf7 Taf9 Tagln2
Taldo1 Tamm41 Tango2 Taok3 Tars1 Tasor Tatdn1 Tatdn2 Tax1bp1 Tbc1d10b Tbc1d15 Tbc1d17 Tbc1d22b Tbc1d24 Tbc1d31 Tbc1d9b Tbca Tbcb Tbccd1 Tbcd Tbcel Tbk1 Tbl3 Tbpl1 Tbrg3
Tbx6 Tbxas1 Tcaim Tcea1 Tceal8 Tcf25 Tcf3 Tcp11l1 Tcp11l2 Tcta TCTE3 Tctn1 Tecpr1 Tecpr2 Tecr Tedc2 Tef Tefm Ten1 Tent2 Terf1 Terf2ip Tescl Tespa1 Tex30
Tex54 Tfap4 Tfe3 Tfg Tfpi Tfpt Tfr2 Tfrc Tgds Tgfb1 Tgtp1 Tgtp2 Thap11 Thap4 Thap6 Them4 Themis2 Thnsl1 Thra Thrsp Thtpa Thyn1 Tial1 Ticam1 Tigar
Timcc Timm17b Timm22 Timm8b Tipin Tirap Tjp1 Tk2 Tkfc Tkt Tlcd1 Tlcd4 Tlk1 Tln1 Tlnrd1 Tm6sf2 Tm9sf3 Tma7 Tmbim6 Tmc6 Tmc8 Tmcc2 Tmco4 Tmed1 Tmed3
Tmed7 Tmem101 Tmem11 Tmem115 Tmem120b Tmem126b Tmem127 Tmem131l Tmem135 Tmem144 Tmem147 Tmem14c Tmem150a Tmem150b Tmem160 Tmem167 Tmem168 Tmem169 Tmem170b Tmem177 Tmem179b Tmem182 Tmem186 Tmem190 Tmem198
Tmem208 Tmem217 Tmem222 Tmem229a Tmem250 Tmem253 Tmem258 Tmem278 Tmem38a Tmem40 Tmem42 Tmem62 Tmem63b Tmem65 Tmem86b Tmem88 Tmem9 Tmem94 Tmem95 Tmem9b Tmod1 Tmod3 Tmpo Tmprss9 Tmt1a
Tmt1a3 Tmub1 Tmx1 Tmx3 Tmx4 Tnf Tnfaip1 Tnfaip2 Tnfaip8 Tnfrsf13c Tnfrsf14 Tnip2 Tnk2 Tnk2os Tnks Toe1 Tollip Tom1l2 Tomm40l Tomm70a Tomt Top2a Top2b Top3a Top3b
Tor1aip1 Tor1aip2 Tox4 Tpd52l2 Tpgs1 Tph1 Tpi1 Tpk1 Tpp1 Tpp2 Tpra1 Tprg1l Tprkb Tpx2 Tra2b Tradd Traf7 Traip Trak2 Tram1 Trap1 Trappc10 Trappc12 Trappc13 Trappc6b
Trappc9 Trdmt1 Treml1 Treml2 Trex1 Trib1 Trim10 Trim15 Trim23 Trim28 Trim35 Trim56 Trim58 Trim59 Trim8 Trip12 Trir Trmo Trmt1 Trmt10a Trmt10b Trmt1l Trp53 Trp53cor1 Trp53i13
Trp53rkb Trpc2 Trpt1 Trpv2 Trrap Tsacc Tsen15 Tsen34 Tsg101 Tsn Tsnaxip1 Tspan14 Tspan32 Tspo2 Tspoap1 Tspyl3 Ttbk2 Ttk Ttc1 Ttc13 Ttc14 Ttc21a Ttc3 Ttc33 Ttc39a Ttc9c
Tti2 Ttll11 Ttll12 Ttll13 Ttll4 Ttpal Tuba4a Tubal3 Tubb1 Tubb3 Tubb4b Tubb5 Tubd1 Tube1 Tubgcp3 Tubgcp4 Tut1 Tut4 Tvp23b Twf1 Twnk Txndc11 Txndc12 Txndc5 Txndc9
Txnip Txnl4b Txnrd2 Tyw1 U05342 U2af1 U2surp Uap1 Uba3 Uba7 Ubap2l Ubb Ubb-ps Ube2c Ube2j1 Ube2j2 Ube2l3 Ube2l6 Ube2m Ube2o Ube2q2 Ube2v2 Ube2w Ube2z Ube3a
Ubl3 Ublcp1 Ubp1 Ubqln1 Ubqln4 Ubr1 Ubr2 Ubr3 Ubr4 Ubr5 Ubxn1 Ubxn11 Ubxn2a Ubxn2b Ubxn8 Uchl5 Uck1 Uckl1 Uckl1os Ucp2 Ufsp1 Ufsp2 Ugcg Uggt1 Ugt1a6a
Ugt1a6b Ulk4 Unc119 Unc13d Unc50 Uox Upf3a Upf3b Upk3b Uqcrc2 Uqcrh Uqcrq Urm1 Urod Uros Usf3 Usp10 Usp14 Usp15 Usp18 Usp19 Usp28 Usp29 Usp33 Usp4
Usp47 Usp48 Usp5 Usp7 Usp9x Utp15 Utp6 Utrn Uvssa Vamp2 Vamp4 Vamp8 Vapb Vars1 Vcpip1 Vdac1 Vegfb Vipas39 Vkorc1 Vkorc1l1 Vmn1r238 Vmn2r-ps60 Vmn2r102 Vmn2r19 Vmn2r30
Vmn2r62 Vopp1 Vpreb1a Vps13a Vps13c Vps18 Vps26c Vps28 Vps33b Vps35 Vps37b Vps4b Blm Vps51 Vps53 Vps72 Vrk2 Vrk3 Vwa8 Wapl Wars1 Wars2 Wasf1 Wasl Wbp1
Wbp2 Wdr12 Wdr13 Wdr20 Wdr25 Wdr36 Wdr37 Wdr73 Wdr74 Wdr83 Wdr93 Wdsub1 Wdtc1 Wee1 Whamm Wipi1 Wnk4 Wrap53 Wrn Wsb1 Wwp2 Xbp1 Xkr6 Xkr9 Xpc
Xpnpep1 Xpo5 Xpo6 Xpo7 Xpot Xrcc1 Xrcc4 Xrcc6 Xrn2 Xylb Yars1 Ybx3 Yeats4 Yes1 Yipf3 Yju2 Ykt6 Yod1 Ypel1 Ypel2 Ypel3 Ypel4 Ywhae Ywhaz Yy1
Zbtb1 Zbtb11 Zbtb12 Zbtb17 Zbtb18 Zbtb24 Zbtb25 Zbtb39 Zbtb45 Zbtb46 Zbtb5 Zbtb7a Zbtb8os Zc3h10 Zc3h12a Zc3h18 Zc3h4 Zc3h6 Zc3hc1 Zcchc17 Zcchc2 Zcwpw1 Zdhhc12 Zdhhc13 Zdhhc16
Zdhhc17 Zdhhc24 Zdhhc5 Zeb2os Zfand5 Zfas1 Zfhx4 Zfp1 Zfp106 Zfp110 Zfp111 Zfp143 Zfp146 Zfp180 Zfp207 Zfp212 Zfp213 Zfp219 Zfp239 Zfp24 Zfp260 Zfp267 Zfp27 Zfp275 Zfp282
Zfp292 Zfp316 Zfp319 Zfp326 Zfp341 Zfp346 Zfp383 Zfp385a Zfp39 Zfp395 Zfp40 Zfp410 Zfp414 Zfp420 Zfp426 Zfp444 Zfp445 Zfp451 Zfp456 Zfp472 Zfp473 Zfp51 Zfp512b Zfp52 Zfp524
Zfp526 Zfp54 Zfp541 Zfp553 Zfp566 Zfp592 Zfp595 Zfp60 Zfp606 Zfp607b Zfp608 Zfp609 Zfp617 Zfp62 Zfp623 Zfp639 Zfp652os Zfp655 Zfp667 Zfp696 Zfp706 Zfp707 Zfp740 Zfp763 Zfp768
Zfp771 Zfp780b Zfp784 Zfp787 Zfp790 Zfp809 Zfp825 Zfp830 Zfp839 Zfp846 Zfp850 Zfp867 Zfp869 Zfp874b Zfp91 Zfp930 Zfp932 Zfp933 Zfp94 Zfp945 Zfp946 Zfp948 Zfp949 Zfp953 Zfp954
Zfp955b Zfp961 Zfp983 Zfpm1 Zfyve1 Zfyve26 Zfyve27 Zg16 Zkscan1 Zkscan3 Zmat3 Zmpste24 Zmynd11 Zmynd12 Zmynd8 Znfx1 Znhit2 Zpbp2 Zpr1 Zranb2 Zranb3 Sp2 Zrsr2-ps1 Zscan26 Zscan29 Zswim2
Zswim9 Zwilch Zwint Zzz3
